Organism: Homo sapiens
Source: Harmonizome dataset GeneRIF Biological Term Annotations
Set type: biological term
Association: gene-biological term associations from literature-supported statements describing functions of genes
Measurement: association by literature curation

Genes (340):
ADAP1 ADIPOQ AGBL2 AGT AKAP9 AMER2 ANKS1B ANP32A APC APOE APP AQP5 ARHGEF2 ARL2 ARR3 ARRB2 ATAT1 ATL1 AURKA AURKB AXIN1 BAX BCL2 BCL2L1 BCL2L11
BICD1 BIN1 BIRC5 BRCA1 BUB1B CALM1 CALU CAMSAP1 CAMSAP2 CBL CCAR1 CCDC8 CCN2 CCNA2 CCNB1 CD28 CD46 CDC14B CDH1 CDH5 CDK1 CDK2 CDK5 CDK5R1 CDK5RAP2
CDK5RAP3 CDK6 CDKN1A CENPE CENPF CENPU CEP126 CEP192 CEP350 CEP43 CEP57 CEP70 CHFR CHMP1B CIB1 CKAP2 CKAP5 CLASP1 CLASP2 CLIP1 CLN3 CNP CNTROB COMT CPAP
CRYAB CSNK1D CSNK2B CSPP1 CUL7 CYLD DAG1 DCTN1 DCX DDX5 DIAPH1 DIAPH3 DISC1 DLG1 DNAH12 DSN1 DSP DST DUSP9 DVL1 DYNC1H1 DYNC1LI1 DYNC1LI2 DYNLL1 DYNLT1
EGR1 ELMO2 ELP1 EML4 EPB41 ERBB2 ESR1 FAM110B FAM161A FEZ1 FRY G6PD GADD45A GAK GAN GAPDH GOLGA4 GPN1 GPSM2 GRK5 GSK3B GTSE1 HAUS6 HAUS8 HDAC6
HIF1A HOOK1 HOOK2 HSPA1A HSPB1 HTRA1 HTT ICAM1 IFT54 IGK IL1B IL6 ILK INF2 INO80 ITGA5 ITGB1 ITGB3 JPH2 KAT2B KATNA1 KATNAL1 KATNB1 KIF11 KIF13A
KIF16B KIF18A KIF18B KIF1C KIF20A KIF23 KIF2A KIF2B KIF2C KIF4A KIF5B KIFC1 KIT KLC4 KNSTRN KTN1 LAT LATS1 LCK LDLR LIMK1 LMNB1 LMNB2 LRRK2 LZTS2
MACF1 MAL MAP10 MAP1B MAP1S MAP2 MAP4 MAP6 MAP7D3 MAPK1 MAPK14 MAPK8 MAPK8IP1 MAPRE1 MAPRE2 MAPRE3 MAPT MARK1 MARK2 MARK4 MCL1 MCRS1 MECP2 MEFV MGRN1
MISP MS4A2 MSN MST1R MTUS1 MTUS2 MYH9 MYL2 MZT2A NDC80 NDEL1 NDRG1 NEDD1 NEK1 NEK2 NEK4 NEK7 NF2 NGF NIN NME7 NPM1 NUDC NUF2 NUMA1
NUP107 NUP160 NUSAP1 OBSL1 ODF2 OFD1 PACSIN2 PAFAH1B1 PAK5 PCM1 PCNT PEBP1 PGR PHLDB1 PHLDB2 PIK3C2A PIP PLAAT4 PLEC PLK1 PLK3 PPP4C PRC1 PRKAA1 PRKACA
PRKCD PRKD1 PRKDC PRNP PSRC1 PTPN11 PXN RAC1 RACGAP1 RAN RANBP1 RAPGEF3 RARRES1 RASSF1 RASSF5 RASSF7 REEP1 RHOA RND1 ROCK1 ROCK2 RPGR RPS3 RS1 RUVBL1
SEMA6A SEPTIN2 SEPTIN6 SEPTIN7 SGK1 SGO1 SIRT2 SIRT3 SKA1 SKA3 SLAIN2 SLK SMAD7 SMPD1 SNAPIN SNCA SOCS3 SPAG5 SPART SPAST SPEF1 SPIN1 SQSTM1 SRGAP3 SSRP1
STARD9 STAT3 STIM1 STK11 STMN1 STMN2 STRN SYMPK SYNE1 TACC3 TAOK1 TBC1D3 TBCB TBCC TBCD TBCE TCHP TGFBR1 TNF TOR1A TP53 TPPP TPX2 TRIM21 TRIP10
TRPV1 TSLP TTK TUBA4A TUBB TUBB1 TUBB3 TUBE1 TXLNA UCHL1 USO1 VHL VIM VPS4A YWHAH

Gene set: microtubule
Any of the long, generally straight, hollow tubes of internal diameter 12-15 nm and external diameter 24 nm found in a wide variety of eukaryotic cells; each consists (usually) of 13 protofilaments of polymeric tubulin, staggered in such a manner that the tubulin monomers are arranged in a helical pattern on the microtubular surface, and with the alpha/beta axes of the tubulin subunits parallel to the long axis of the tubule; exist in equilibrium with pool of tubulin monomers and can be rapidly assembled or disassembled in response to physiological stimuli; concerned with force generation, e.g. in the spindle. (Gene Ontology, GO_0005874)
